Set: regulation of phosphate metabolic process
Species: Homo sapiens
Database: Harmonizome dataset GO Biological Process Annotations 2025
Description: Any process that modulates the frequency, rate or extent of the chemical reactions and pathways involving phosphates. (Gene Ontology, GO_0019220)
Link: http://amigo.geneontology.org/amigo/term/GO:0019220
Set type: biological process
Association: gene-biological process associations from curated gene annotations
Measurement: association by literature curation

Genes (16):
BARD1, CD24, ENG, GNB3, IGBP1, IGBP1C, IKBKB, IL4, MCM7, PSEN1, RAD17, SIRT2, SMG5, SMG6, SMG7, SRPX2
